# MLL3/4 complex

Organism: Homo sapiens
Source: Gene Ontology annotations
Aspect: cellular component
Evidence codes: IBA biological aspect of ancestor; IDA direct assay; IEA electronic annotation; IPI physical interaction

A protein complex that can methylate lysine-4 of histone H3, and which contains either of the protein subunits MLL3 or MLL4 in mammals, or equivalent in other species.

Genes annotated directly (12):
- ASH2L (ASH2 like, histone lysine methyltransferase complex subunit): part of, IDA PMID:17500065; IPI PMID:23508102
- DPY30 (dpy-30 histone methyltransferase complex regulatory subunit): part of, IDA PMID:17500065; IPI PMID:23508102
- KDM6A (lysine demethylase 6A): part of, IDA PMID:17500065; IPI PMID:23508102; IBA
- KDM6B (lysine demethylase 6B): part of, IBA
- KMT2C (lysine methyltransferase 2C): part of, IDA PMID:17500065; IPI PMID:23508102; IEA; IBA
- KMT2D (lysine methyltransferase 2D): part of, IDA PMID:17500065; IPI PMID:23508102; IBA; IEA
- NCOA6 (nuclear receptor coactivator 6): part of, IPI PMID:23508102; IBA
- PAGR1 (PAXIP1 associated glutamate rich protein 1): part of, IDA PMID:17500065; IPI PMID:23508102; IBA
- PAXIP1 (PAX interacting protein 1): part of, IDA PMID:17500065; IPI PMID:23508102; IBA
- RBBP5 (RB binding protein 5, histone lysine methyltransferase complex subunit): part of, IDA PMID:17500065; IPI PMID:23508102
- UTY (ubiquitously transcribed tetratricopeptide repeat containing, Y-linked): part of, IBA
- WDR5 (WD repeat domain 5): part of, IDA PMID:17500065; IPI PMID:23508102

Identifier: GO:0044666
Synonyms: Trr/COMPASS-like complex
Parent terms: is a histone methyltransferase complex
